# PMC7646582 F1

Organism: Homo sapiens
Source: Enrichr library PFOCR Pathways 2023
Set type: genes read from a pathway figure of a published paper
Resource: https://pfocr.wikipathways.org/

Genes (12):
- KIT (KIT proto-oncogene, receptor tyrosine kinase)
- SF3B1 (splicing factor 3b subunit 1)
- EIF1AX (eukaryotic translation initiation factor 1A X-linked)
- GNAQ (G protein subunit alpha q)
- SRSF2 (serine and arginine rich splicing factor 2)
- NRAS (NRAS proto-oncogene, GTPase)
- BRAF (B-Raf proto-oncogene, serine/threonine kinase)
- PLCB4 (phospholipase C beta 4)
- BAP1 (BRCA1 associated deubiquitinase 1)
- CDKN2A (cyclin dependent kinase inhibitor 2A)
- CYSLTR2 (cysteinyl leukotriene receptor 2)
- GNA11 (G protein subunit alpha 11)

Study: PMC7646582
